# DG(20:4(5Z,8Z,11Z,14Z)/20:3(8Z,11Z,14Z)/0:0)

Organism: Homo sapiens
Source: Harmonizome dataset HMDB Metabolites of Enzymes
Set type: metabolite
Association: protein-metabolite associations by manual literature curation
Measurement: association by literature curation

Genes (120):
- PLEKHM1 (pleckstrin homology and RUN domain containing M1)
- RASGRP4 (RAS guanyl releasing protein 4)
- PRKCB (protein kinase C beta)
- CDS1 (CDP-diacylglycerol synthase 1)
- UNC13A (unc-13 homolog A)
- MOGAT1 (monoacylglycerol O-acyltransferase 1)
- TRPC3 (transient receptor potential cation channel subfamily C member 3)
- ARHGEF28 (Rho guanine nucleotide exchange factor 28)
- MOGAT2 (monoacylglycerol O-acyltransferase 2)
- PLPP3 (phospholipid phosphatase 3)
- STAC3 (SH3 and cysteine rich domain 3)
- ARHGEF2 (Rho/Rac guanine nucleotide exchange factor 2)
- KSR2 (kinase suppressor of ras 2)
- AWAT1 (acyl-CoA wax alcohol acyltransferase 1)
- UNC13B (unc-13 homolog B)
- VAV3 (vav guanine nucleotide exchange factor 3)
- RASSF1 (Ras association domain family member 1)
- PRKCE (protein kinase C epsilon)
- LIPC (lipase C, hepatic type)
- PLEKHM1P1 (pleckstrin homology and RUN domain containing M1 pseudogene 1)
- TRPC7 (transient receptor potential cation channel subfamily C member 7)
- PCYT1A (phosphate cytidylyltransferase 1A, choline)
- RASGRP2 (RAS guanyl releasing protein 2)
- CHN2 (chimerin 2)
- DGKK (diacylglycerol kinase kappa)
- PLCE1 (phospholipase C epsilon 1)
- PLCG1 (phospholipase C gamma 1)
- PRKD2 (protein kinase D2)
- DGKA (diacylglycerol kinase alpha)
- PRKCA (protein kinase C alpha)
- PNLIPRP2 (pancreatic lipase related protein 2 (gene/pseudogene))
- PLCH1 (phospholipase C eta 1)
- PRKD3 (protein kinase D3)
- LIPF (lipase F, gastric type)
- GAL3ST1 (galactose-3-O-sulfotransferase 1)
- GMIP (GEM interacting protein)
- PLPP1 (phospholipid phosphatase 1)
- VAV1 (vav guanine nucleotide exchange factor 1)
- TRPC6 (transient receptor potential cation channel subfamily C member 6)
- AWAT2 (acyl-CoA wax alcohol acyltransferase 2)
- PLCH2 (phospholipase C eta 2)
- SNTG1 (syntrophin gamma 1)
- RAF1 (Raf-1 proto-oncogene, serine/threonine kinase)
- PRKCQ (protein kinase C theta)
- DGAT2L6 (diacylglycerol O-acyltransferase 2 like 6)
- LIPG (lipase G, endothelial type)
- STAC (SH3 and cysteine rich domain)
- PLCB1 (phospholipase C beta 1)
- PLCB4 (phospholipase C beta 4)
- PNLIPRP3 (pancreatic lipase related protein 3)
- PRKCD (protein kinase C delta)
- DGKH (diacylglycerol kinase eta)
- DGKG (diacylglycerol kinase gamma)
- MOGAT3 (monoacylglycerol O-acyltransferase 3)
- AKAP13 (A-kinase anchoring protein 13)
- SGMS1 (sphingomyelin synthase 1)
- CDC42BPG (CDC42 binding protein kinase gamma)
- RASGRP1 (RAS guanyl releasing protein 1)
- ARHGAP29 (Rho GTPase activating protein 29)
- PRKD1 (protein kinase D1)
- RASGRP3 (RAS guanyl releasing protein 3)
- CEL (carboxyl ester lipase)
- PLCB3 (phospholipase C beta 3)
- PDZD8 (PDZ domain containing 8)
- SGMS2 (sphingomyelin synthase 2)
- PLCZ1 (phospholipase C zeta 1)
- RASSF5 (Ras association domain family member 5)
- LPL (lipoprotein lipase)
- PLCB2 (phospholipase C beta 2)
- PRKCH (protein kinase C eta)
- CDC42BPA (CDC42 binding protein kinase alpha)
- CHN1 (chimerin 1)
- PGS1 (phosphatidylglycerophosphate synthase 1)
- PLPP2 (phospholipid phosphatase 2)
- ARAF (A-Raf proto-oncogene, serine/threonine kinase)
- DEF8 (differentially expressed in FDCP 8 homolog)
- PRKCI (protein kinase C iota)
- DGKE (diacylglycerol kinase epsilon)
- BRAF (B-Raf proto-oncogene, serine/threonine kinase)
- KSR1 (kinase suppressor of ras 1)
- PLCD1 (phospholipase C delta 1)
- DGKD (diacylglycerol kinase delta)
- DGKI (diacylglycerol kinase iota)
- ROCK1 (Rho associated coiled-coil containing protein kinase 1)
- STAC2 (SH3 and cysteine rich domain 2)
- PNPLA2 (patatin like domain 2, triacylglycerol lipase)
- PRKCG (protein kinase C gamma)
- CDS2 (CDP-diacylglycerol synthase 2)
- CHPT1 (choline phosphotransferase 1)
- DAGLA (diacylglycerol lipase alpha)
- DAGLB (diacylglycerol lipase beta)
- RACGAP1 (Rac GTPase activating protein 1)
- TNS2 (tensin 2)
- UNC13C (unc-13 homolog C)
- DGAT1 (diacylglycerol O-acyltransferase 1)
- MYO9B (myosin IXB)
- PNPLA3 (patatin like domain 3, 1-acylglycerol-3-phosphate O-acyltransferase)
- ROCK2 (Rho associated coiled-coil containing protein kinase 2)
- PLCG2 (phospholipase C gamma 2)
- PRKCZ (protein kinase C zeta)
- RAPGEF2 (Rap guanine nucleotide exchange factor 2)
- PITPNM1 (phosphatidylinositol transfer protein membrane associated 1)
- PLCD4 (phospholipase C delta 4)
- PNLIP (pancreatic lipase)
- DGKQ (diacylglycerol kinase theta)
- PNPLA4 (patatin like domain 4, phospholipase and triacylglycerol lipase)
- MYO9A (myosin IXA)
- CDIPT (CDP-diacylglycerol--inositol 3-phosphatidyltransferase)
- VAV2 (vav guanine nucleotide exchange factor 2)
- AGK (acylglycerol kinase)
- DGAT2 (diacylglycerol O-acyltransferase 2)
- PLCD3 (phospholipase C delta 3)
- PNLIPRP1 (pancreatic lipase related protein 1)
- LIPE (lipase E, hormone sensitive type)
- CDC42BPB (CDC42 binding protein kinase beta)
- DGKZ (diacylglycerol kinase zeta)
- PLEKHM3 (pleckstrin homology domain containing M3)
- DGKB (diacylglycerol kinase beta)
- CIT (citron rho-interacting serine/threonine kinase)
- ARHGAP45 (Rho GTPase activating protein 45)

Link: http://www.hmdb.ca/metabolites/HMDB07517
